Organism: Xenopus tropicalis
Source: Alliance of Genome Resources disease annotations
Evidence codes: IEA electronic annotation

Associated genes (15):
- ap1b1 (adaptor related protein complex 1 subunit beta 1): implicated via orthology, IEA based on Ap1b1 (Mmu)
- ccdc39 (coiled-coil domain 39 molecular ruler complex subunit): implicated via orthology, IEA based on Ccdc39 (Mmu)
- ciroz (ciliated left-right organizer protein containing ZP-N domains): implicated via orthology, IEA based on Ciroz (Mmu)
- daw1 (dynein assembly factor with WDR repeat domains 1): implicated via orthology, IEA based on Daw1 (Mmu)
- dnaaf3 (dynein, axonemal, assembly factor 3): implicated via orthology, IEA based on Dnaaf3 (Mmu)
- dnah11 (dynein axonemal heavy chain 11): implicated via orthology, IEA based on Dnah11 (Mmu); IEA based on DNAH11 (Hsa)
- dnah5 (dynein axonemal heavy chain 5): implicated via orthology, IEA based on DNAH5 (Hsa); IEA based on Dnah5 (Mmu)
- dnai1 (dynein, axonemal, intermediate chain 1): implicated via orthology, IEA based on DNAI1 (Hsa); IEA based on Dnai1 (Mmu)
- dnai2 (dynein axonemal intermediate chain 2): implicated via orthology, IEA based on Dnai2 (Mmu)
- drc1 (dynein regulatory complex subunit 1): implicated via orthology, IEA based on Drc1 (Mmu)
- foxj1 (forkhead box J1): implicated via orthology, IEA based on Foxj1 (Mmu)
- mbl2 (mannose binding lectin 2): implicated via orthology, IEA based on MBL2 (Hsa)
- odad2 (outer dynein arm docking complex subunit 2): implicated via orthology, IEA based on Odad2 (Mmu)
- odad3 (outer dynein arm docking complex subunit 3): implicated via orthology, IEA based on Odad3 (Mmu)
- slit2 (slit guidance ligand 2): implicated via orthology, IEA based on Slit2 (Mmu)

Disease: Kartagener syndrome
A primary ciliary dyskinesia that is characterized by sinusitis, bronchiectasis and situs inversus with dextrocardia resulting from dysfunction of the cilia during embryologic development.
Identifier: DOID:0050144
Synonyms: dextrocardia, bronchiectasis, and sinusitis; immotile cilia syndrome, Kartagener type; Kartagener's syndrome; Kartagener's Triad; Kartageners syndrome; Kartageners triad
Parent terms: is a Respiratory System Abnormalities; is a primary ciliary dyskinesia; is a bronchiectasis; is a dextrocardia
